Gene set: 786
Species: Homo sapiens
Database: Enrichr library NCI-60 Cancer Cell Lines
Set type: genes highly expressed in a cancer cell line relative to other lines
Resource: http://biogps.org/downloads/

Genes (76):
MARCHF3, AGPAT4, AMPD2, APOL1, ATP10A, B4GALT7, BLVRA, BPNT2, C3orf52, CARD10, CCHCR1, CD24, CDCP1, CDH6, CFLAR, CHRDL1, CRYZ, CSF1, CTNNAL1, CTSZ, ELOC, ELOVL6, ENPEP, EPB41L2, EREG,
FBXL4, FZD6, GADD45B, GAL3ST1, GCNT1, GLS, GNAI3, GRB14, HIPK2, HOXA2, IER3IP1, IL15, ITGB3, JCAD, JPT2, KCNS3, KIF4A, LOC100292959, LRP12, MALT1, MAP3K9, MTSS1, NDST1, OGFRL1, PDE10A,
PKIA, PPP2R3A, RAD54B, RRAD, SKAP2, SLAMF8, SLC2A1, SLC7A7, SRD5A1, SRGAP2, STAC, STARD8, STIMATE, SYNPO, TERF1, TLR2, TMEM14B, TNFAIP8, TNFRSF9, TNFSF10, TSC22D2, TSPAN2, UBA6, UGT8, VCAM1,
ZNF516
